CBX3
Homo sapiens, miEAA, NPInter mature

microRNAs (103):
- hsa-miR-100-5p
- hsa-miR-105-3p
- hsa-miR-1197
- hsa-miR-1206
- hsa-miR-1224-3p
- hsa-miR-1236-3p
- hsa-miR-124-3p
- hsa-miR-1257
- hsa-miR-125b-2-3p
- hsa-miR-1262
- hsa-miR-1264
- hsa-miR-1265
- hsa-miR-1279
- hsa-miR-1304-5p
- hsa-miR-1305
- hsa-miR-130b-3p
- hsa-miR-1323
- hsa-miR-138-1-3p
- hsa-miR-138-2-3p
- hsa-miR-142-3p
- hsa-miR-181d-5p
- hsa-miR-1825
- hsa-miR-186-3p
- hsa-miR-1910-5p
- hsa-miR-200c-3p
- hsa-miR-2052
- hsa-miR-2054
- hsa-miR-208a-3p
- hsa-miR-208b-3p
- hsa-miR-2115-3p
- hsa-miR-2116-3p
- hsa-miR-214-3p
- hsa-miR-22-3p
- hsa-miR-26a-2-3p
- hsa-miR-26b-3p
- hsa-miR-299-3p
- hsa-miR-29a-3p
- hsa-miR-29b-2-5p
- hsa-miR-29c-3p
- hsa-miR-3065-3p
- hsa-miR-3121-3p
- hsa-miR-3131
- hsa-miR-3133
- hsa-miR-3136-5p
- hsa-miR-3140-3p
- hsa-miR-3154
- hsa-miR-3163
- hsa-miR-3171
- hsa-miR-3179
- hsa-miR-32-3p
- hsa-miR-320a-3p
- hsa-miR-320b
- hsa-miR-320c
- hsa-miR-320d
- hsa-miR-335-3p
- hsa-miR-340-3p
- hsa-miR-342-3p
- hsa-miR-346
- hsa-miR-371a-3p
- hsa-miR-375-3p
- hsa-miR-377-3p
- hsa-miR-410-3p
- hsa-miR-4262
- hsa-miR-4282
- hsa-miR-449c-3p
- hsa-miR-452-3p
- hsa-miR-494-3p
- hsa-miR-495-3p
- hsa-miR-499a-3p
- hsa-miR-509-3p
- hsa-miR-513a-3p
- hsa-miR-548a-5p
- hsa-miR-548b-3p
- hsa-miR-548c-3p
- hsa-miR-548d-3p
- hsa-miR-548h-5p
- hsa-miR-548i
- hsa-miR-548j-5p
- hsa-miR-548o-3p
- hsa-miR-548w
- hsa-miR-550a-3p
- hsa-miR-551a
- hsa-miR-551b-3p
- hsa-miR-559
- hsa-miR-580-3p
- hsa-miR-584-5p
- hsa-miR-586
- hsa-miR-589-3p
- hsa-miR-597-5p
- hsa-miR-607
- hsa-miR-611
- hsa-miR-619-3p
- hsa-miR-624-3p
- hsa-miR-628-3p
- hsa-miR-629-3p
- hsa-miR-651-5p
- hsa-miR-664a-3p
- hsa-miR-671-3p
- hsa-miR-711
- hsa-miR-761
- hsa-miR-873-5p
- hsa-miR-890
- hsa-miR-93-3p
